developmental and epileptic encephalopathy 74
Xenopus laevis, Alliance of Genome Resources disease annotations

A developmental and epileptic encephalopathy characterized by onset in the first months of life of refractory seizures and severe global developmental delay with hypotonia, severe motor impairment, roving eye movements, and absent language that has material basis in heterozygous mutation in the GABRG2 gene on chromosome 5q34.

Identifier: DOID:0112210
Synonyms: DEE74; early infantile epileptic encephalopathy 74; EIEE74
Parent terms: is a early infantile epileptic encephalopathy; is a autosomal dominant disease; is a developmental and epileptic encephalopathy
Evidence codes: IEA electronic annotation

Associated genes (2):
- gabrg2.L (gamma-aminobutyric acid (GABA) A receptor, gamma 2 L homeolog): implicated via orthology, IEA based on GABRG2 (Hsa)
- gabrg2.S (gamma-aminobutyric acid (GABA) A receptor, gamma 2 S homeolog): implicated via orthology, IEA based on GABRG2 (Hsa)
